toll-like receptor 8 signaling pathway
Gallus gallus, Gene Ontology annotations

The series of molecular signals initiated by a ligand binding to the endolysosomal toll-like receptor 8.

Identifier: GO:0034158
Synonyms: TLR8 signaling pathway; toll-like receptor 8 signalling pathway
Parent terms: is a endolysosomal toll-like receptor signaling pathway
Aspect: biological process
Evidence codes: IEA electronic annotation

Genes annotated directly (1):
- MYD88 (MYD88 innate immune signal transduction adaptor): involved in, IEA
